# protein K29-linked ubiquitination

Organism: Gallus gallus
Source: Gene Ontology annotations
Aspect: biological process
Evidence codes: IEA electronic annotation

A protein ubiquitination process in which a polymer of ubiquitin, formed by linkages between lysine residues at position 29 of the ubiquitin monomers, is added to a protein. K29-linked ubiquitination targets the substrate protein for degradation.

Genes annotated directly: involved in, IEA (6):
UBE2T, UBR5, TRAF7, UBE3C, ITCH, RNF126

Identifier: GO:0035519
Synonyms: protein K29-linked polyubiquitination
Parent terms: is a protein polyubiquitination
